alcoholic hepatitis
Saccharomyces cerevisiae S288C, Alliance of Genome Resources disease annotations

INFLAMMATION of the LIVER due to ALCOHOL ABUSE. It is characterized by NECROSIS of HEPATOCYTES, infiltration by NEUTROPHILS, and deposit of MALLORY BODIES. Depending on its severity, the inflammatory lesion may be reversible or progress to LIVER CIRRHOSIS.

Identifier: DOID:12351
Synonyms: acute alcoholic hepatitis; acute alcoholic liver disease; chronic alcoholic hepatitis
Parent terms: is a alcohol-associated liver disease; is a hepatitis
Evidence codes: IEA electronic annotation

Associated genes (3):
- SCH9 (serine/threonine protein kinase SCH9): marker via orthology, IEA based on AKT1 (Hsa)
- STE6 (ATP-binding cassette a-factor transporter STE6): marker via orthology, IEA based on Abcb11 (Rno)
- TYE7 (Tye7p): marker via orthology, IEA based on Srebf1 (Rno)
